Organism: Mus musculus
Source: MSigDB 2026.2.Mm, Mammalian Phenotype Ontology

Members (99):
Axin2, Pfas, Col2a1, Otx2, Nppc, Cpap, Ddr2, Asap1, Alx1, Mmp16, Hmga2, Ccn3, Ift80, Rpl38, Vax1, Bbs5, Eif4h, Rps6ka3, Gli3, Fbn1, Amer1, Dnah5, Adamtsl2, Ankrd11, Cxxc5,
Rsph9, Ror2, Fgfrl1, Stra6, Ddx10, Lmna, Hydin, L1cam, Fgfr2, Mir92-1, Evc2, Ids, Med31, Pappa2, Gpc6, Sos1, Sostdc1, Kptn, Fgfr3, Fgfr1, Npr2, Hnrnph2, Mir140, Gtf2ird1, Trim37,
Adamts17, Postn, Sumf1, Chd7, Smoc2, Hspg2, Mnt, Dym, Crkl, Zic3, Chuk, Lztr1, Sox9, Hcfc1, Efnb1, Idua, Arsb, Tbx1, Map2k1, Slc35a3, Bmp5, Phex, Papss2, Rpl5, Lrp6,
Raf1, Ptpn11, B3glct, Zfhx4, Slx4, Col18a1, Jam3, Ogt, Spry2, Eya1, Mmp14, Lama2, Tgds, Tnfsf11, Abl1, Tent5a, Kras, Tbx15, Dph1, Gja1, Plcb1, Clcn7, Gldc, Sh3pxd2b

Gene set: MP_ABNORMAL_CRANIUM_SIZE
deviation from the average range of cranium size compared to normal
Exact source: MP:0010031
